# response to carbon monoxide (GO:0034465)

Organism: Mus musculus
Source: miEAA, GO Annotations indirect mature

microRNAs (2):
- mmu-miR-129-5p
- mmu-miR-541-5p
